mitotic G2/M transition checkpoint
Macaca mulatta, Gene Ontology annotations

A cell cycle checkpoint that detects and negatively regulates progression from G2 to M phase as part of a mitotic cell cycle.

Identifier: GO:0044818
Parent terms: is a mitotic cell cycle checkpoint signaling; is a negative regulation of G2/M transition of mitotic cell cycle
Child terms with annotated genes: mitotic G2 DNA damage checkpoint signaling (32); mitotic DNA replication checkpoint signaling (7)
Aspect: biological process
Evidence codes: IBA biological aspect of ancestor; IEA electronic annotation

Genes annotated directly (4):
- BRCA1 (BRCA1 DNA repair associated): involved in, IBA
- CHFR (checkpoint with forkhead and ring finger domains): involved in, IBA; IEA
- NABP1 (nucleic acid binding protein 1): involved in, IEA; IBA
- NABP2 (nucleic acid binding protein 2): involved in, IBA; IEA

Genes annotated directly: involved in, IEA (6):
- ATR (ATR serine/threonine kinase)
- CDK5RAP3 (CDK5 regulatory subunit associated protein 3)
- ETAA1 (ETAA1 activator of ATR kinase)
- INIP (INTS3 and NABP interacting protein)
- INTS3 (integrator complex subunit 3)
- NBN (nibrin)

Further genes annotated to more specific terms (32):
- ABRAXAS1 (abraxas 1, BRCA1 A complex subunit)
- ATM (ATM serine/threonine kinase)
- BABAM1 (BRISC and BRCA1 A complex member 1)
- BABAM2 (BRISC and BRCA1 A complex member 2)
- BLM (BLM RecQ like helicase)
- BRCC3 (BRCA1/BRCA2-containing complex subunit 3)
- BRSK1 (BR serine/threonine kinase 1)
- CDC14B (cell division cycle 14B)
- CDK1 (cyclin dependent kinase 1)
- CDKN1A (cyclin dependent kinase inhibitor 1A)
- CLSPN (claspin)
- DONSON (DNA replication fork stabilization factor DONSON)
- DTL (denticleless E3 ubiquitin protein ligase homolog)
- FOXN3 (forkhead box N3)
- FZR1 (fizzy and cell division cycle 20 related 1)
- IER3 (immediate early response 3)
- MBTPS1 (membrane bound transcription factor peptidase, site 1)
- MRE11 (MRE11 homolog, double strand break repair nuclease)
- MRNIP (MRN complex interacting protein)
- NAE1 (NEDD8 activating enzyme E1 subunit 1)
- NOP53 (NOP53 ribosome biogenesis factor)
- PLK1 (polo like kinase 1)
- RAD17 (RAD17 checkpoint clamp loader component)
- RINT1 (RAD50 interactor 1)
- RPP21 (ribonuclease P subunit p21)
- TAOK1 (TAO kinase 1)
- TAOK2 (TAO kinase 2)
- TAOK3 (TAO kinase 3)
- TICRR (TOPBP1 interacting checkpoint and replication regulator)
- TOPBP1 (DNA topoisomerase II binding protein 1)
- UIMC1 (ubiquitin interaction motif containing 1)
- ZNF830 (zinc finger protein 830)
